actin filament bundle assembly (GO:0051017)
Rattus norvegicus, miEAA, GO Annotations indirect mature

microRNAs (1):
rno-miR-378a-3p
